L-ornithine transmembrane transporter activity
Caenorhabditis elegans, Gene Ontology annotations

Enables the transfer of L-ornithine from one side of a membrane to the other. L-ornithine is 2,5-diaminopentanoic acid.

Identifier: GO:0000064
Parent terms: is a L-amino acid transmembrane transporter activity
Aspect: molecular function
Evidence codes: IBA biological aspect of ancestor

Genes annotated directly (1):
- T10F2.2 (Mitochondrial ornithine transporter 1): enables, IBA
